Organism: Mus musculus
Source: miEAA, KEGG mature

microRNAs (182):
mmu-let-7b-5p, mmu-miR-101a-3p, mmu-miR-103-3p, mmu-miR-105, mmu-miR-106b-5p, mmu-miR-1192, mmu-miR-124-3p, mmu-miR-125b-2-3p, mmu-miR-126a-3p, mmu-miR-126a-5p, mmu-miR-129-1-3p, mmu-miR-129-2-3p, mmu-miR-129-5p, mmu-miR-133a-3p, mmu-miR-136-5p, mmu-miR-139-5p, mmu-miR-141-3p, mmu-miR-142a-3p, mmu-miR-142a-5p, mmu-miR-143-3p, mmu-miR-145a-5p, mmu-miR-148a-3p, mmu-miR-148b-3p, mmu-miR-149-5p, mmu-miR-150-5p,
mmu-miR-152-3p, mmu-miR-155-5p, mmu-miR-15a-5p, mmu-miR-17-5p, mmu-miR-181a-5p, mmu-miR-182-5p, mmu-miR-185-5p, mmu-miR-187-3p, mmu-miR-18a-5p, mmu-miR-190a-5p, mmu-miR-1931, mmu-miR-1955-3p, mmu-miR-1958, mmu-miR-1960, mmu-miR-1964-5p, mmu-miR-1983, mmu-miR-199a-3p, mmu-miR-199a-5p, mmu-miR-19b-3p, mmu-miR-1a-3p, mmu-miR-1b-5p, mmu-miR-200b-3p, mmu-miR-200c-3p, mmu-miR-201-5p, mmu-miR-203-3p,
mmu-miR-206-3p, mmu-miR-207, mmu-miR-208a-5p, mmu-miR-20a-5p, mmu-miR-214-3p, mmu-miR-2183, mmu-miR-22-3p, mmu-miR-223-3p, mmu-miR-224-5p, mmu-miR-24-3p, mmu-miR-25-3p, mmu-miR-26a-5p, mmu-miR-290a-5p, mmu-miR-291a-3p, mmu-miR-292a-5p, mmu-miR-294-3p, mmu-miR-295-3p, mmu-miR-296-3p, mmu-miR-297a-5p, mmu-miR-297b-3p, mmu-miR-298-5p, mmu-miR-29a-3p, mmu-miR-29b-1-5p, mmu-miR-29b-3p, mmu-miR-29c-3p,
mmu-miR-301b-3p, mmu-miR-302a-3p, mmu-miR-302b-3p, mmu-miR-302d-3p, mmu-miR-3060-3p, mmu-miR-3064-5p, mmu-miR-3065-5p, mmu-miR-3067-5p, mmu-miR-3085-3p, mmu-miR-3087-3p, mmu-miR-3090-5p, mmu-miR-3095-5p, mmu-miR-3097-3p, mmu-miR-3098-3p, mmu-miR-3099-3p, mmu-miR-30a-5p, mmu-miR-30b-5p, mmu-miR-30c-5p, mmu-miR-30d-5p, mmu-miR-30e-5p, mmu-miR-3105-3p, mmu-miR-32-5p, mmu-miR-324-3p, mmu-miR-329-3p, mmu-miR-335-3p,
mmu-miR-340-5p, mmu-miR-342-5p, mmu-miR-344f-3p, mmu-miR-344f-5p, mmu-miR-345-3p, mmu-miR-346-3p, mmu-miR-346-5p, mmu-miR-3471, mmu-miR-3473a, mmu-miR-34b-5p, mmu-miR-3572-3p, mmu-miR-362-3p, mmu-miR-362-5p, mmu-miR-363-3p, mmu-miR-367-3p, mmu-miR-378a-3p, mmu-miR-380-3p, mmu-miR-381-3p, mmu-miR-384-5p, mmu-miR-3966, mmu-miR-412-3p, mmu-miR-425-5p, mmu-miR-450b-5p, mmu-miR-451a, mmu-miR-463-3p,
mmu-miR-466a-3p, mmu-miR-466b-3p, mmu-miR-466c-3p, mmu-miR-466d-3p, mmu-miR-466d-5p, mmu-miR-466e-3p, mmu-miR-466f-3p, mmu-miR-466i-3p, mmu-miR-466i-5p, mmu-miR-466k, mmu-miR-466l-3p, mmu-miR-466l-5p, mmu-miR-466m-3p, mmu-miR-466n-3p, mmu-miR-466o-3p, mmu-miR-466p-3p, mmu-miR-467f, mmu-miR-467g, mmu-miR-494-3p, mmu-miR-495-3p, mmu-miR-5101, mmu-miR-5114, mmu-miR-5116, mmu-miR-5135, mmu-miR-539-3p,
mmu-miR-541-5p, mmu-miR-544-5p, mmu-miR-664-3p, mmu-miR-669a-3-3p, mmu-miR-669a-3p, mmu-miR-669b-5p, mmu-miR-669f-3p, mmu-miR-669g, mmu-miR-669h-5p, mmu-miR-669m-3p, mmu-miR-669o-3p, mmu-miR-679-3p, mmu-miR-681, mmu-miR-682, mmu-miR-683, mmu-miR-692, mmu-miR-694, mmu-miR-703, mmu-miR-709, mmu-miR-717, mmu-miR-743a-3p, mmu-miR-743b-3p, mmu-miR-758-3p, mmu-miR-7b-5p, mmu-miR-802-5p,
mmu-miR-873a-5p, mmu-miR-878-5p, mmu-miR-882, mmu-miR-9-5p, mmu-miR-92a-3p, mmu-miR-92b-3p, mmu-miR-96-3p

microRNA set: Progesterone-mediated oocyte maturation
